Organism: Bos taurus
Source: Gene Ontology annotations
Aspect: molecular function
Evidence codes: IBA biological aspect of ancestor; IEA electronic annotation; ISS sequence or structural similarity

Genes annotated directly (3):
- SPPL3 (signal peptide peptidase like 3): enables, IEA; IBA
- PSEN2 (presenilin 2): enables, IEA; ISS; IBA
- PSEN1 (presenilin 1): enables, IEA; ISS; IBA

Genes annotated directly: enables, IEA (4):
- HM13 (histocompatibility minor 13)
- SPPL2A (signal peptide peptidase like 2A)
- SPPL2B (signal peptide peptidase like 2B)
- SPPL2C (signal peptide peptidase like 2C)

GO term: aspartic endopeptidase activity, intramembrane cleaving
Catalysis of the hydrolysis of nonterminal peptide bonds in a polypeptide chain, occurring within a membrane.
Identifier: GO:0042500
Parent terms: is a aspartic-type endopeptidase activity
